Organism: Homo sapiens
Source: DSigDB
Evidence: ChEMBL activity

Targets (1):
- FLT1 (fms related receptor tyrosine kinase 1)

Compound: CHEMBL410408
